Gene list: TG(20:4(5Z,8Z,11Z,14Z)/22:2(13Z,16Z)/20:5(5Z,8Z,11Z,14Z,17Z))
Species: Homo sapiens
Database: Harmonizome dataset HMDB Metabolites of Enzymes
Link: http://www.hmdb.ca/metabolites/HMDB54239
Set type: metabolite
Association: protein-metabolite associations by manual literature curation
Measurement: association by literature curation

Genes (34):
- LPL (lipoprotein lipase)
- P4HB (prolyl 4-hydroxylase subunit beta)
- LIPE (lipase E, hormone sensitive type)
- PLB1 (phospholipase B1)
- PNPLA4 (patatin like domain 4, phospholipase and triacylglycerol lipase)
- CEL (carboxyl ester lipase)
- MTTP (microsomal triglyceride transfer protein)
- MGLL (monoglyceride lipase)
- LIPG (lipase G, endothelial type)
- MOGAT3 (monoacylglycerol O-acyltransferase 3)
- LIPC (lipase C, hepatic type)
- CPT2 (carnitine palmitoyltransferase 2)
- APOA1 (apolipoprotein A1)
- LIPA (lipase A, lysosomal acid type)
- SLC27A1 (solute carrier family 27 member 1)
- APOC3 (apolipoprotein C3)
- CPT1A (carnitine palmitoyltransferase 1A)
- APOB (apolipoprotein B)
- APOE (apolipoprotein E)
- APOA5 (apolipoprotein A5)
- CPT1B (carnitine palmitoyltransferase 1B)
- LIPF (lipase F, gastric type)
- PNLIPRP2 (pancreatic lipase related protein 2 (gene/pseudogene))
- PNLIP (pancreatic lipase)
- MOGAT2 (monoacylglycerol O-acyltransferase 2)
- PNLIPRP1 (pancreatic lipase related protein 1)
- CETP (cholesteryl ester transfer protein)
- DGAT2 (diacylglycerol O-acyltransferase 2)
- DGAT1 (diacylglycerol O-acyltransferase 1)
- CES1 (carboxylesterase 1)
- PNPLA3 (patatin like domain 3, 1-acylglycerol-3-phosphate O-acyltransferase)
- MOGAT1 (monoacylglycerol O-acyltransferase 1)
- CD36 (CD36 molecule (CD36 blood group))
- APOA4 (apolipoprotein A4)
